# kawasaki disease

Organism: Homo sapiens
Source: Harmonizome dataset GWASdb SNP-Disease Associations
Set type: disease
Association: gene-disease associations by manual GWAS curation
Measurement: genetic association by data aggregation from genome-wide association and other genetic association studies

A lymphadenitis characterized by swelling of cervical lymph nodes in infants and young children and inflammation of medium-sized blood vessels located_in body, has_symptom fever, has_symptom congestion of ocular conjunctivae, has_symptom reddening of lips, has_symptom reddening of oral cavity, has_symptom protuberance of tongue papillae and has_symptom edema of extremities. (Human Disease Ontology, DOID_13378)

Genes (113):
ITPKC, BLK, FCGR2A, PREX1, KCNN2, CENPU, SLC35F5, IRF8, IL1RAP, TECRL, BUD31, ZSCAN25, ATP5MF, MED30, HLA-DRA, LDLRAD3, SGCD, NAALADL2, CADPS, DNM3, PRKAB1, ZFHX3, PELI1, SLC39A13, GCOM1,
CLEC3A, ZNF655, PTCD1, TFCP2, TMEM233, TANC2, ZNF717, MLIP, CD40, CASK, RIMS2, KCNK3, CACNA2D4, ERC2, NCK2, TLL1, DELEC1, VIL1, RAB4B, FHIT, SMC5, RAPGEF1, FSTL4, BTBD1, LOC100130301,
HLA-DOB, SNRPA, ROBO1, SHC4, LOC100287329, PPM1L, PXDNL, DDX60L, ZNF536, CLCN3, LOC285692, DAB1, EBF2, PROKR2, MKLN1, ROR2, HLA-DQA2, RBP2, COL4A2, NUMBL, TSBP1, PDGFD, ERBB4, RELN, RDH16,
GABRR1, TTC1, EGLN2, MYRIP, CADM1, HS6ST3, HLA-DQB2, HEG1, DLK1, MAD1L1, LOC100507291, CSMD1, ARPP21, ERAP1, FLT1, HCG23, BMPER, EPB41L4B, ALDH1A2, HNRNPA3, PRKN, PTPN4, HEATR5B, PRICKLE1, LINC01630,
SCGN, MTCH2, ZFPM2, FAM184A, CLEC4A, NCOA5, KLC1, CARMIL1, SLC6A6, CCDC186, HRH2, TDRD1, FAM167A

Link: http://jjwanglab.org/gwasdb/gwasdb2/gwasdb2/go_trait/DOID:13378
